Organism: Homo sapiens
Source: Gene Ontology annotations
Aspect: molecular function
Evidence codes: IDA direct assay; IMP mutant phenotype

Genes annotated directly (1):
- LRRK2: enables, IMP PMID:17200152; IDA PMID:17260967

GO term: GTP-dependent protein kinase activity
GTP dependent catalysis of the reaction: ATP + a protein serine/threonine = ADP + protein serine/threonine phosphate.
Identifier: GO:0034211
Parent terms: is a protein serine/threonine kinase activity
